Organism: Homo sapiens
Source: Enrichr library DSigDB
Set type: genes related to a drug: targets, kinase assay hits, perturbation signatures and literature links
Resource: http://tanlab.ucdenver.edu/DSigDB/DSigDBv1.0/

Genes (73):
AHR, AKR1B1, AKR1C1, ALDOB, APOC3, AR, ATF3, BCL2, BCL2L1, BIRC5, CA3, CCNA2, CDH1, CXCL8, CYB5A, CYP1A1, CYP1A2, CYP1B1, CYP2D6, CYP2E1, DBI, ECE1, EGFR, FABP1, FASN,
FGA, FGG, FMO5, G6PD, GADD45A, GCK, H2AC16, H3C4, HAMP, HDAC1, HIF1A, HMGCR, HMGCS1, HSD17B10, HSP90AA1, HSPB1, IGF1, IGF2, IGFBP1, LGALS3, MCL1, MKI67, MT1E, NFE2L2, NFKBIA,
NQO1, NR1H4, NR2E3, NR3C1, PARP1, PCK2, PEPD, PPARD, PPARG, SAT1, SCD, SERPINA3, SLC22A3, SPP1, TF, THRB, TNFSF4, TP53, UGT1A6, UGT1A7, VAT1, VDR, VMP1

Set: Benzo[b]fluoranthene CTD 00000306
